GO term: negative regulation of adenylate cyclase-activating G protein-coupled receptor signaling pathway
Species: Candida parapsilosis CDC317
Database: Gene Ontology annotations
Description: Any process that stops, prevents or reduces the frequency, rate or extent of an adenylate cyclase-activating G protein-coupled receptor signaling pathway.
Identifier: GO:0106072
Synonyms: negative regulation of adenylate cyclase-activating G-protein coupled receptor signaling pathway
Parent terms: is a negative regulation of G protein-coupled receptor signaling pathway; is a regulation of adenylate cyclase-activating G protein-coupled receptor signaling pathway
Regulates: negatively regulates adenylate cyclase-activating G protein-coupled receptor signaling pathway
Child terms with annotated genes: negative regulation of adenylate cyclase-activating glucose-activated G protein-coupled receptor signaling pathway (2)
Aspect: biological process
Evidence codes: IEA electronic annotation

Genes annotated directly (1):
- PDE1 (3',5'-cyclic-nucleotide phosphodiesterase PDE1): acts upstream of or within, IEA

Further genes annotated to more specific terms (1):
SCH9
